# 1-phosphatidylinositol 4-kinase activator activity

Organism: Schizosaccharomyces pombe
Source: Gene Ontology annotations
Aspect: molecular function
Evidence codes: EXP inferred from experiment; IDA direct assay

Binds to and increases the activity of 1-phosphatidylinositol 4-kinase.

Genes annotated directly (1):
- ncs1 (calcium-binding protein): enables, IDA (has input pik1; part of phosphatidylinositol phosphate biosynthetic process) PMID:21288895

Shown not to apply (1):
- ncs1 : enables, EXP PMID:37815455

Identifier: GO:0098744
Parent terms: is a kinase activator activity
